HP_SHORT_PHALANX_OF_THE_THUMB
Homo sapiens, MSigDB 2026.2.Hs, Human Phenotype Ontology

Short phalanx of the thumb. Hypoplastic (short) thumb phalanx. [https://orcid.org/0000-0002-0736-9199]

Exact source: HP:0009660

Members (40):
ACVR1 BMPR1B BNIP1 BRD4 CANT1 DLK1 ERI1 FANCI FLNA FZD2 GDF5 GNAS HDAC8 HOXA13 IHH KCNH1 KNSTRN LAMA5 LEF1 MAP3K7 MAU2 MEG3 NIPBL NOG PCNT
PIK3CD PTCH1 RAD21 ROBO1 RTL1 SALL4 SETBP1 SF3B4 SMC1A SMC3 SOX9 SRCAP TBX5 TOP2B VPS35L
